Organism: Danio rerio
Source: FishEnrichr library WikiPathways 2018
Set type: genes taking part in a curated pathway

Genes (64):
- spp1 (secreted phosphoprotein 1)
- tlr3 (toll-like receptor 3)
- il1b (interleukin 1, beta)
- mapk10 (mitogen-activated protein kinase 10)
- mapk11 (mitogen-activated protein kinase 11)
- tnfb (tumor necrosis factor b (TNF superfamily, member 2))
- ikbke (inhibitor of nuclear factor kappa B kinase subunit epsilon)
- akt3a (AKT serine/threonine kinase 3a)
- tollip (toll interacting protein)
- tlr1 (toll-like receptor 1)
- tlr5a (toll-like receptor 5a)
- ikbkb (inhibitor of nuclear factor kappa B kinase subunit beta)
- tnfa (tumor necrosis factor a (TNF superfamily, member 2))
- mapk13 (mitogen-activated protein kinase 13)
- mapk3 (mitogen-activated protein kinase 3)
- irf7 (interferon regulatory factor 7)
- fosab (Fos proto-oncogene, AP-1 transcription factor subunit b)
- jun (Jun proto-oncogene, AP-1 transcription factor subunit)
- cd40 (CD40 molecule, TNF receptor superfamily member 5)
- irf5 (interferon regulatory factor 5)
- nfkb1 (nuclear factor of kappa light polypeptide gene enhancer in B-cells 1)
- mapk9 (mitogen-activated protein kinase 9)
- map2k2b (mitogen-activated protein kinase kinase 2b)
- stat1a (signal transducer and activator of transcription 1a)
- pik3cd (phosphatidylinositol-4,5-bisphosphate 3-kinase, catalytic subunit delta)
- ripk1l (receptor (TNFRSF)-interacting serine-threonine kinase 1, like)
- mapk12a (mitogen-activated protein kinase 12a)
- fadd (Fas associated via death domain)
- map2k6 (mitogen-activated protein kinase kinase 6)
- frmpd4 (FERM and PDZ domain containing 4)
- traf3 (TNF receptor-associated factor 3)
- ticam1 (TIR domain containing adaptor molecule 1)
- irak1 (interleukin 1 receptor associated kinase 1)
- pik3cg (phosphatidylinositol-4,5-bisphosphate 3-kinase, catalytic subunit gamma)
- pik3r1 (phosphoinositide-3-kinase, regulatory subunit 1 (alpha))
- rela (RELA proto-oncogene, NF-kB subunit a)
- mapk8a (mitogen-activated protein kinase 8a)
- map2k4b (mitogen-activated protein kinase kinase 4b)
- casp8 (caspase 8, apoptosis-related cysteine peptidase)
- pik3r3b (phosphoinositide-3-kinase, regulatory subunit 3b (gamma))
- traf6 (TNF receptor-associated factor 6)
- nfkb2 (nuclear factor of kappa light polypeptide gene enhancer in B-cells 2 (p49/p100))
- tab2 (TGF-beta activated kinase 1 (MAP3K7) binding protein 2)
- myd88 (MYD88 innate immune signal transduction adaptor)
- mapk1 (mitogen-activated protein kinase 1)
- chuk (component of inhibitor of nuclear factor kappa B kinase complex)
- ikbkg (inhibitor of nuclear factor kappa B kinase regulatory subunit gamma)
- irf3 (interferon regulatory factor 3)
- rac1a (Rac family small GTPase 1a)
- pik3cb (phosphatidylinositol-4,5-bisphosphate 3-kinase, catalytic subunit beta)
- tab1 (TGF-beta activated kinase 1/MAP3K7 binding protein 1)
- tbk1 (TANK-binding kinase 1)
- map3k7 (mitogen-activated protein kinase kinase kinase 7)
- akt2 (AKT serine/threonine kinase 2)
- map3k8 (mitogen-activated protein kinase kinase kinase 8)
- tlr9 (toll-like receptor 9)
- tlr2 (toll-like receptor 2)
- tirap (toll-interleukin 1 receptor (TIR) domain containing adaptor protein)
- pik3r2 (phosphoinositide-3-kinase, regulatory subunit 2 (beta))
- map2k1 (mitogen-activated protein kinase kinase 1)
- tlr5b (toll-like receptor 5b)
- mapk14a (mitogen-activated protein kinase 14a)
- pik3ca (phosphatidylinositol-4,5-bisphosphate 3-kinase, catalytic subunit alpha)
- map2k7 (mitogen-activated protein kinase kinase 7)

Gene set: Toll-like receptor signaling pathway WP1384
